Organism: Mus musculus
Source: miEAA, miRTarBase mature

microRNAs (4):
mmu-miR-124-3p, mmu-miR-343, mmu-miR-3473c, mmu-miR-34b-5p

microRNA set: Sdc4
